RNA expression variant
Caenorhabditis elegans, WormBase phenotype annotations

Variations in the biogenesis and stability of any class of RNA molecules (rRNAs, miRNAs, tRNAs etc) compared to control.

Identifier: WBPhenotype:0000113
Parent terms: is a gene expression variant
Child terms with annotated genes: RNA processing variant (163); mRNA expression variant (275); 21U RNA expression variant (16); siRNA expression variant (14); pre mRNA levels increased (1); miRNA expression variant (32); small RNA germline expression variant (1); small RNA somatic expression variant (5); X cluster small RNA expression variant (1); 22G RNA expression reduced (1); RNA subcellular localization variant (1)
Further genes annotated only to more specific terms: 427

Genes whose perturbation gives this phenotype (26):
- alg-1 (Protein argonaute-1): (RNAi) WBPaper00004772
- C25A1.16 (uncharacterized protein): (RNAi) WBPaper00036255
- dcr-1 (Death-promoting deoxyribonuclease): (RNAi) WBPaper00004772
- eif-6 (Eukaryotic translation initiation factor 6): (RNAi) WBPaper00029397
- elt-2 (Transcription factor elt-2): (RNAi) WBPaper00059970
- eri-1 (3'-5' exonuclease eri-1): (allele) WBPaper00035246
- F59G1.10 (ncRNA): (allele) WBPaper00056201
- F59G1.12 (ncRNA): (allele) WBPaper00056201
- F59G1.13 (ncRNA): (allele) WBPaper00056201
- F59G1.4 (LisH domain-containing protein;VQ domain-containing protein): (allele) WBPaper00056201
- fem-1 (Sex-determining protein fem-1): (allele) WBPaper00031903
- glp-1 (glp-1/Notch intracellular domain): (allele) WBPaper00031903
- let-7 (ncRNA): (allele) WBPaper00056201
- lin-12 (lin-12/Notch intracellular domain): (allele) WBPaper00031590
- lin-14 (Protein lin-14): (allele) WBPaper00056201
- lin-4 (ncRNA): (allele) WBPaper00056201
- nhr-80 (Nuclear hormone receptor family member nhr-80): (RNAi) WBPaper00027749
- nol-56 (Nucleolar protein 56): (RNAi) WBPaper00036255
- nola-3 (Putative H/ACA ribonucleoprotein complex subunit 3): (RNAi) WBPaper00036255
- nst-1 (Guanine nucleotide-binding protein-like 3 homolog): (allele) WBPaper00032132
- prg-1 (Piwi-like protein 1): (allele) WBPaper00031903
- rgr-1 (Mediator of RNA polymerase II transcription subunit 14): (RNAi) WBPaper00005433
- rrf-3 (RNA-directed RNA polymerase): (allele) WBPaper00035246
- T25C12.11 (ncRNA): (allele) WBPaper00056201
- xol-1 (XO lethal protein 1): (allele) WBPaper00001077
- xrn-2 (5'-3' exoribonuclease 2 homolog): (RNAi) WBPaper00053186
